Relations of Homo sapiens NUDT16 in curated interaction databases, through Pathway Commons

NUDT16 interacts with ACSF2 (BioGRID) [PMID 33961781]; ATP12A (BioGRID) [PMID 33961781]; BCAR1 (BioGRID) [PMID 33001583]; BCKDK (BioGRID) [PMID 33961781]; CDC14B (BioGRID) [PMID 27432908]; COL20A1 (BioGRID) [PMID 33961781]; CRAT (BioGRID) [PMID 33961781]; D2HGDH (BioGRID) [PMID 33961781]; FAN1 (BioGRID) [PMID 27432908]; IL1R2 (IntAct/BioGRID) [PMID 28514442, 33961781]; JUN (IntAct) [PMID 25609649]; KCTD12 (BioGRID) [PMID 33961781]; MTIF2 (BioGRID) [PMID 33961781]; MTMR10 (BioGRID) [PMID 27432908]; MTMR2 (BioGRID) [PMID 27432908]; NUDT16L1 (IntAct/BioGRID) [PMID 28514442, 31911551, 33961781]; PARP1 (BioGRID) [PMID 31911551]; PRC1 (BioGRID) [PMID 34133714]; PTP4A1 (BioGRID) [PMID 27432908]; PTPN6 (BioGRID) [PMID 27432908]; TP53BP1 (BioGRID) [PMID 31911551]; TRIM67 (BioGRID) [PMID 36215168]; UBR2 (BioGRID) [PMID 33961781].